polyploidy
Mus musculus, Mouse Genome Informatics, Mammalian Phenotype annotations of single-gene genotypes

more than two chromosome sets are present

Identifier: MP:0004025
Parent terms: is a abnormal chromosome number

Genes whose perturbation gives this phenotype (26):
- Aurkb (aurora kinase B): Aurkb<tm1.2Mama>/Aurkb<tm2.2Mama> PMID:21613325; Aurkb<tm1.1Mama>/Aurkb<tm1.1Mama> PMID:21613325
- Mcm8 (minichromosome maintenance 8 homologous recombination repair factor): Mcm8<tm1.1Geno>/Mcm8<tm1.1Geno> PMID:22771120
- Ccp110 (centriolar coiled coil protein 110): Ccp110<tm1.2Asw>/Ccp110<tm1.2Asw> PMID:26965371
- H3f3b (H3.3 histone B): H3f3b<tm1.1Psk>/H3f3b<tm1.1Psk> PMID:23570311
- Anp32b (acidic nuclear phosphoprotein 32 family member B): Anp32b<tm1Mak>/Anp32b<tm1Mak> PMID:21636789
- Trp73 (transformation related protein 73): Trp73<tm1Mak>/Trp73<tm1Mak> PMID:18805989
- Ptpn11 (protein tyrosine phosphatase, non-receptor type 11): Ptpn11<tm1Paw>/Ptpn11<tm1Paw> PMID:16516835
- Trim24 (tripartite motif-containing 24): Trim24<tm1.1Los>/Trim24<tm1.1Los> PMID:18026104
- Klf14 (Kruppel-like transcription factor 14): Klf14<em1Cgw>/Klf14<em1Cgw> PMID:26439168
- Lats2 (large tumor suppressor 2): Lats2<tm1Noj>/Lats2<tm1Noj> PMID:17478426
- Plk3 (polo like kinase 3): Plk3<tm1Pjs>/Plk3<tm1Pjs> PMID:21376736
- Fan1 (FANCD2/FANCI-associated nuclease 1): Fan1<tm1.1Jrou>/Fan1<tm1.1Jrou> PMID:26980188; Fan1<tm1d(KOMP)Wtsi>/Fan1<tm1d(KOMP)Wtsi> PMID:26980189
- Cep63 (centrosomal protein 63): Cep63<Gt(EUCE0251h11)Hmgu>/Cep63<Gt(EUCE0251h11)Hmgu> PMID:26158450
- Btrc (beta-transducin repeat containing protein): Btrc<tm1Kin>/Btrc<tm1Kin> PMID:12843402
- Tpx2 (TPX2, microtubule-associated): Tpx2<Gt(D028B03)Wrst>/Tpx2<Gt(D028B03)Wrst> PMID:22266221
- Ercc6l (excision repair cross-complementing rodent repair deficiency complementation group 6 like): Ercc6l<tm1.2Ajlc>/Y PMID:30232008
- Gata1 (GATA binding protein 1): Gata1<Plt13>/Gata1<+> PMID:16966598
- Mcm9 (minichromosome maintenance 9 homologous recombination repair factor): Mcm9<tm1.1Geno>/Mcm9<tm1.1Geno> PMID:22771120
- Sgo1 (shugoshin 1): Sgo1<Gt(neo-btk)1Dai>/Sgo1<+> PMID:22262168
- Nek7 (NIMA (never in mitosis gene a)-related expressed kinase 7): Nek7<tm1Mot>/Nek7<tm1Mot> PMID:20473324
- Pelo (pelota mRNA surveillance and ribosome rescue factor): Pelo<tm1Imad>/Pelo<tm1Imad> PMID:12556505
- Ercc1 (excision repair cross-complementing rodent repair deficiency, complementation group 1): Ercc1<tm1Dwm>/Ercc1<tm1Dwm> PMID:8275084
- Mad2l1bp (MAD2L1 binding protein): Mad2l1bp<tm1.2Itl>/Mad2l1bp<tm1.2Itl> PMID:27374329
- Trp53 (transformation related protein 53): Trp53<tm1Tyj>/Trp53<tm1Tyj> PMID:16757976
- Fancf (Fanconi anemia, complementation group F): Fancf<tm1Nki>/Fancf<tm1Nki> PMID:21915857
- Chek2 (checkpoint kinase 2): Chek2<tm1Pjs>/Chek2<tm1Pjs> PMID:17174984
